Pathway: Protein Synthesis: Serine
Species: Homo sapiens
Database: PathWhiz, Enrichment Map gene sets
Identifier: PW120517

Genes (80):
- RPL28 (ribosomal protein L28)
- RPS24 (ribosomal protein S24)
- RPS26 (ribosomal protein S26)
- RPL13 (ribosomal protein L13)
- RPL23 (ribosomal protein L23)
- RPL6 (ribosomal protein L6)
- RPS6 (ribosomal protein S6)
- RPS11 (ribosomal protein S11)
- RPS15A (ribosomal protein S15a)
- RPS4X (ribosomal protein S4 X-linked)
- RPS7 (ribosomal protein S7)
- RPL27 (ribosomal protein L27)
- RPL15 (ribosomal protein L15)
- RPS15 (ribosomal protein S15)
- RPL23A (ribosomal protein L23a)
- RPL17 (ribosomal protein L17)
- RPL18A (ribosomal protein L18a)
- RPS3 (ribosomal protein S3)
- RPL37A (ribosomal protein L37a)
- RPS5 (ribosomal protein S5)
- RPL11 (ribosomal protein L11)
- RPS17 (ribosomal protein S17)
- RPL9P8 (ribosomal protein L9 pseudogene 8)
- RPL14 (ribosomal protein L14)
- RPL36 (ribosomal protein L36)
- RPL39 (ribosomal protein L39)
- RPL10 (ribosomal protein L10)
- RPS23 (ribosomal protein S23)
- RPL24 (ribosomal protein L24)
- RPSA (ribosomal protein SA)
- RPS18 (ribosomal protein S18)
- RPS3A (ribosomal protein S3A)
- RPLP1 (ribosomal protein lateral stalk subunit P1)
- RPL35A (ribosomal protein L35a)
- RPL21 (ribosomal protein L21)
- RPS8 (ribosomal protein S8)
- RACK1 (receptor for activated C kinase 1)
- RPLP0 (ribosomal protein lateral stalk subunit P0)
- RPL27A (ribosomal protein L27a)
- RPL31 (ribosomal protein L31)
- RPL32 (ribosomal protein L32)
- RPS27 (ribosomal protein S27)
- RPS25 (ribosomal protein S25)
- SARS1 (seryl-tRNA synthetase 1)
- RPL30 (ribosomal protein L30)
- RPL12 (ribosomal protein L12)
- FAU (FAU ubiquitin like and ribosomal protein S30 fusion)
- RPL10A (ribosomal protein L10a)
- RPS20 (ribosomal protein S20)
- RPL37 (ribosomal protein L37)
- RPL18 (ribosomal protein L18)
- RPL7A (ribosomal protein L7a)
- RPS21 (ribosomal protein S21)
- RPL8 (ribosomal protein L8)
- RPL3 (ribosomal protein L3)
- RPL34 (ribosomal protein L34)
- UBA52 (ubiquitin A-52 residue ribosomal protein fusion product 1)
- RPL19 (ribosomal protein L19)
- RPL22 (ribosomal protein L22)
- RPS12 (ribosomal protein S12)
- RPL29 (ribosomal protein L29)
- RPS16 (ribosomal protein S16)
- RPS28 (ribosomal protein S28)
- RPL4 (ribosomal protein L4)
- RPS29 (ribosomal protein S29)
- RPL38 (ribosomal protein L38)
- RPL7 (ribosomal protein L7)
- RPL26 (ribosomal protein L26)
- RPL36A (ribosomal protein L36a)
- RPS14 (ribosomal protein S14)
- RPL41 (ribosomal protein L41)
- RPS19 (ribosomal protein S19)
- RPL5 (ribosomal protein L5)
- RPL13A (ribosomal protein L13a)
- RPS13 (ribosomal protein S13)
- RPLP2 (ribosomal protein lateral stalk subunit P2)
- RPS2 (ribosomal protein S2)
- RPL35 (ribosomal protein L35)
- RPS9 (ribosomal protein S9)
- RPS10 (ribosomal protein S10)
